Relations of Homo sapiens MIEF2 in curated interaction databases, through Pathway Commons

MIEF2 interacts with AGTRAP (IntAct/BioGRID) [PMID 25416956, 32296183]; AKAP1 (BioGRID) [PMID 34079125]; ARFIP2 (IntAct/BioGRID) [PMID 32296183]; ARL6IP1 (IntAct/BioGRID) [PMID 32296183]; ATP5PF (IntAct/BioGRID) [PMID 32296183]; CASP6 (IntAct) [PMID 32814053]; CIDEA (IntAct/BioGRID) [PMID 32296183]; DNM1L (IntAct/BioGRID) [PMID 21508961, 23530241, 29464060, 29899447]; FAM114A2 (IntAct/BioGRID) [PMID 32296183]; FAM25A (BioGRID) [PMID 32296183]; FAM25C (IntAct/BioGRID) [PMID 32296183]; FAM25G (BioGRID) [PMID 32296183]; FKBP7 (IntAct/BioGRID) [PMID 32296183]; GSG1 (IntAct/BioGRID) [PMID 32296183]; HSD17B13 (IntAct/BioGRID) [PMID 32296183]; KIF20A (BioGRID) [PMID 31586073]; LIME1 (IntAct/BioGRID) [PMID 32296183]; MDK (IntAct/BioGRID) [PMID 32296183]; MTCH2 (BioGRID) [PMID 32877691]; NCALD (IntAct/BioGRID) [PMID 32296183]; NCS1 (IntAct/BioGRID) [PMID 32296183]; NPTN (BioGRID) [PMID 33961781]; PRB2 (IntAct/BioGRID) [PMID 32296183]; PSMF1 (BioGRID/HPRD) [PMID 16189514]; RABAC1 (IntAct/BioGRID/HPRD) [PMID 16189514, 19060904, 32296183].
MIEF2 interacts with REEP6 (IntAct/BioGRID) [PMID 32296183]; RHBDD2 (IntAct/BioGRID) [PMID 32296183]; SFT2D1 (IntAct/BioGRID) [PMID 32296183]; SH3GLB1 (IntAct) [PMID 32814053]; SYP (IntAct/BioGRID) [PMID 32296183]; TMEM239 (IntAct/BioGRID) [PMID 32296183]; TOMM20 (IntAct) [PMID 21508961]; UBQLN1 (IntAct/BioGRID/HPRD) [PMID 16189514, 25416956]; UBQLN2 (IntAct/BioGRID) [PMID 32296183]; UBQLN4 (IntAct/BioGRID/HPRD) [PMID 16713569]; YIF1A (IntAct/BioGRID) [PMID 32296183]; ZNF628 (IntAct/BioGRID) [PMID 32296183].